# ZBTB17 (zinc finger and BTB domain containing 17)

Organism: Homo sapiens
Source: TransmiR v3, ChIP-seq

Level 1: binding at a predicted promoter (213):
hsa-let-7a-1, hsa-let-7c, hsa-let-7d, hsa-let-7f-1, hsa-mir-10396a, hsa-mir-10396b, hsa-mir-10399, hsa-mir-11181, hsa-mir-1180, hsa-mir-1183, hsa-mir-12118, hsa-mir-12119, hsa-mir-12125, hsa-mir-12135, hsa-mir-12136, hsa-mir-1225, hsa-mir-1234, hsa-mir-1244-1, hsa-mir-1250, hsa-mir-125b-2, hsa-mir-1268b, hsa-mir-1271, hsa-mir-1276, hsa-mir-1284, hsa-mir-1285-2,
hsa-mir-1296, hsa-mir-1302-10, hsa-mir-1302-3, hsa-mir-1303, hsa-mir-130b, hsa-mir-132, hsa-mir-140, hsa-mir-146b, hsa-mir-1470, hsa-mir-15a, hsa-mir-16-1, hsa-mir-1843, hsa-mir-196a-2, hsa-mir-197, hsa-mir-212, hsa-mir-2355, hsa-mir-29b-2, hsa-mir-29c, hsa-mir-301a, hsa-mir-301b, hsa-mir-30b, hsa-mir-30d, hsa-mir-3141, hsa-mir-3143, hsa-mir-3145,
hsa-mir-3155a, hsa-mir-3158-2, hsa-mir-3178, hsa-mir-3180-2, hsa-mir-3180-5, hsa-mir-3181, hsa-mir-3183, hsa-mir-3185, hsa-mir-3188, hsa-mir-3193, hsa-mir-3194, hsa-mir-3201, hsa-mir-338, hsa-mir-339, hsa-mir-33b, hsa-mir-3613, hsa-mir-3615, hsa-mir-3648-2, hsa-mir-3649, hsa-mir-3657, hsa-mir-3661, hsa-mir-3663, hsa-mir-3667, hsa-mir-3678, hsa-mir-3680-2,
hsa-mir-3692, hsa-mir-3714, hsa-mir-378d-2, hsa-mir-3913-1, hsa-mir-3913-2, hsa-mir-3919, hsa-mir-3922, hsa-mir-3940, hsa-mir-3978, hsa-mir-4258, hsa-mir-4296, hsa-mir-4298, hsa-mir-4301, hsa-mir-4311, hsa-mir-4425, hsa-mir-4466, hsa-mir-4467, hsa-mir-4479, hsa-mir-4480, hsa-mir-4486, hsa-mir-449a, hsa-mir-449b, hsa-mir-449c, hsa-mir-4513, hsa-mir-4516,
hsa-mir-4521, hsa-mir-454, hsa-mir-455, hsa-mir-4638, hsa-mir-4640, hsa-mir-4648, hsa-mir-4650-2, hsa-mir-466, hsa-mir-4666a, hsa-mir-4687, hsa-mir-4700, hsa-mir-4706, hsa-mir-4709, hsa-mir-4716, hsa-mir-4731, hsa-mir-4748, hsa-mir-4750, hsa-mir-4753, hsa-mir-4773-2, hsa-mir-4787, hsa-mir-4793, hsa-mir-4794, hsa-mir-484, hsa-mir-491, hsa-mir-5002,
hsa-mir-5004, hsa-mir-5087, hsa-mir-5090, hsa-mir-5188, hsa-mir-5194, hsa-mir-548al, hsa-mir-548aw, hsa-mir-548bb, hsa-mir-548c, hsa-mir-548e, hsa-mir-548s, hsa-mir-548v, hsa-mir-562, hsa-mir-564, hsa-mir-5689, hsa-mir-569, hsa-mir-5690, hsa-mir-5708, hsa-mir-592, hsa-mir-593, hsa-mir-603, hsa-mir-6068, hsa-mir-607, hsa-mir-6077, hsa-mir-6083,
hsa-mir-609, hsa-mir-6129, hsa-mir-6131, hsa-mir-6132, hsa-mir-617, hsa-mir-618, hsa-mir-624, hsa-mir-625, hsa-mir-626, hsa-mir-628, hsa-mir-635, hsa-mir-638, hsa-mir-640, hsa-mir-642a, hsa-mir-6506, hsa-mir-6511a-2, hsa-mir-652, hsa-mir-657, hsa-mir-671, hsa-mir-6717, hsa-mir-6721, hsa-mir-6724-2, hsa-mir-6724-4, hsa-mir-6736, hsa-mir-6737,
hsa-mir-6738, hsa-mir-6739, hsa-mir-6741, hsa-mir-6759, hsa-mir-6762, hsa-mir-6767, hsa-mir-6770-2, hsa-mir-6777, hsa-mir-6782, hsa-mir-6793, hsa-mir-6794, hsa-mir-6800, hsa-mir-6810, hsa-mir-6823, hsa-mir-6829, hsa-mir-6833, hsa-mir-6836, hsa-mir-6859-2, hsa-mir-7108, hsa-mir-7152, hsa-mir-7156, hsa-mir-7845, hsa-mir-7847, hsa-mir-8072, hsa-mir-8073,
hsa-mir-8076, hsa-mir-9-1, hsa-mir-9-2, hsa-mir-922, hsa-mir-92b, hsa-mir-941-1, hsa-mir-941-2, hsa-mir-941-3, hsa-mir-941-4, hsa-mir-941-5, hsa-mir-9851, hsa-mir-9903, hsa-mir-99a

Level 2: binding at a promoter supported by high-throughput data (197):
hsa-mir-4421, hsa-mir-605, hsa-mir-4749, hsa-mir-6752, hsa-mir-548a-3, hsa-mir-761, hsa-mir-4655, hsa-mir-4690, hsa-mir-6834, hsa-mir-4657, hsa-mir-3157, hsa-mir-3128, hsa-mir-4503, hsa-mir-6837, hsa-mir-5585, hsa-mir-555, hsa-mir-7160, hsa-mir-3677, hsa-mir-6859-3, hsa-mir-6500, hsa-mir-6766, hsa-mir-10b, hsa-mir-589, hsa-mir-3655, hsa-mir-499a,
hsa-mir-6853, hsa-mir-554, hsa-mir-6505, hsa-mir-548t, hsa-mir-5586, hsa-mir-1255b-2, hsa-mir-4727, hsa-mir-6849, hsa-mir-4804, hsa-mir-4511, hsa-mir-5695, hsa-mir-30a, hsa-mir-6878, hsa-mir-548aa-2, hsa-mir-26b, hsa-mir-1322, hsa-mir-5089, hsa-mir-1236, hsa-mir-6758, hsa-mir-2909, hsa-mir-4677, hsa-mir-4642, hsa-mir-551b, hsa-mir-320b-2, hsa-mir-6852,
hsa-mir-7851, hsa-mir-503, hsa-mir-582, hsa-mir-1243, hsa-mir-604, hsa-mir-8077, hsa-mir-4459, hsa-mir-3115, hsa-mir-1255a, hsa-mir-4448, hsa-mir-6812, hsa-mir-7109, hsa-mir-3656, hsa-mir-6841, hsa-mir-4782, hsa-mir-6895, hsa-mir-5687, hsa-mir-6729, hsa-mir-641, hsa-mir-939, hsa-mir-942, hsa-mir-4452, hsa-mir-6734, hsa-mir-553, hsa-mir-3177,
hsa-mir-361, hsa-mir-99b, hsa-mir-8082, hsa-mir-644a, hsa-mir-6840, hsa-mir-4641, hsa-mir-4485, hsa-mir-30e, hsa-mir-4500, hsa-mir-5706, hsa-mir-125a, hsa-mir-4315-2, hsa-mir-627, hsa-mir-6816, hsa-mir-6806, hsa-mir-4323, hsa-mir-6822, hsa-mir-548b, hsa-mir-6846, hsa-mir-1248, hsa-mir-4515, hsa-mir-2116, hsa-mir-6831, hsa-mir-588, hsa-mir-3163,
hsa-mir-5581, hsa-mir-3120, hsa-mir-196a-1, hsa-mir-3941, hsa-mir-6778, hsa-mir-5094, hsa-mir-6877, hsa-mir-5009, hsa-mir-6804, hsa-mir-8066, hsa-mir-548d-1, hsa-mir-4742, hsa-mir-3140, hsa-mir-3136, hsa-mir-5187, hsa-mir-4781, hsa-let-7e, hsa-mir-103a-1, hsa-mir-6854, hsa-mir-943, hsa-mir-6125, hsa-mir-6511b-1, hsa-mir-4723, hsa-mir-7106, hsa-mir-3162,
hsa-mir-5584, hsa-mir-450a-1, hsa-mir-3121, hsa-mir-4646, hsa-mir-3160-1, hsa-mir-181a-1, hsa-mir-4517, hsa-mir-1178, hsa-mir-614, hsa-let-7i, hsa-mir-612, hsa-mir-6719, hsa-mir-580, hsa-mir-450b, hsa-mir-4721, hsa-mir-938, hsa-mir-581, hsa-mir-4498, hsa-mir-4762, hsa-mir-8057, hsa-mir-450a-2, hsa-mir-3944, hsa-mir-181b-1, hsa-mir-4730, hsa-mir-4423,
hsa-mir-4451, hsa-mir-1539, hsa-mir-586, hsa-mir-636, hsa-mir-378j, hsa-mir-630, hsa-mir-567, hsa-mir-30c-2, hsa-mir-4315-1, hsa-mir-6839, hsa-mir-424, hsa-mir-33a, hsa-mir-1278, hsa-mir-7704, hsa-mir-940, hsa-mir-558, hsa-mir-6884, hsa-mir-548l, hsa-mir-4665, hsa-mir-1291, hsa-mir-548u, hsa-mir-762, hsa-mir-21, hsa-mir-6784, hsa-mir-6857,
hsa-mir-30c-1, hsa-mir-6803, hsa-mir-6797, hsa-mir-4744, hsa-mir-6802, hsa-mir-2277, hsa-mir-6754, hsa-mir-632, hsa-mir-6785, hsa-mir-4512, hsa-mir-597, hsa-mir-3662, hsa-mir-3165, hsa-mir-6866, hsa-mir-6894, hsa-mir-542, hsa-mir-4663, hsa-mir-4453, hsa-mir-548o-2, hsa-mir-874, hsa-mir-4470, hsa-mir-6873
